Dystonia Musculorum Deformans
Homo sapiens, DisGeNET, all sources

UMLS: C0013423
Class: Disease or Syndrome

Score 0.3 or more (2):
TOR1A, THAP1

Score 0.1 to 0.3 (9):
- CACNA1A (calcium voltage-gated channel subunit alpha1 A)
- SGCE (sarcoglycan epsilon)
- TAF1 (TATA-box binding protein associated factor 1)
- HPCA (hippocalcin)
- ADAR (adenosine deaminase RNA specific)
- SLC2A1 (solute carrier family 2 member 1)
- TUBB4A (tubulin beta 4A class IVa)
- PANK2 (pantothenate kinase 2)
- PRRT2 (proline rich transmembrane protein 2)

Score below 0.1, mostly text-mined (15):
GCH1, DBH, GNAL, DYT13, ASS1, ATM, BTK, GRIN1, GSN, POMC, TBP, CIZ1, PNKD, ANO3, DYT21
